ARPC5L
Homo sapiens, Harmonizome dataset Pathway Commons Protein-Protein Interactions

actin related protein 2/3 complex, subunit 5-like.  (NCBI Entrez Gene Database, 81873)

Link: http://www.ncbi.nlm.nih.gov/gene/81873
Set type: interacting protein
Association: protein-protein associations from low-throughput or high-throughput protein-protein interaction data
Measurement: association by data aggregation

Genes (226):
ACTC1, SNRPD2, LEO1, CFL1, COPRS, SFPQ, RPS17, SERBP1, CLTB, CAPZA1, YWHAH, CSNK2A1, POLR1F, SH3GL3, H1-10, TUBA8, SRRM2, FLNA, P4HB, MCM3, NAA10, POLR1A, WASL, MYO1C, SPTBN1,
ERH, CAPN1, AP2B1, ACTG1, HNRNPU, BOLA2, CTNND1, TRIM28, YWHAQ, FBL, AP2A1, SPTAN1, HSPA8, PTBP1, SPIN3, TRPV4, EEF1A2, ARR3, ZRANB2, ACTA1, TUBB2A, DYNC1H1, STK38, SF3B1, SAG,
ARPC1B, CTNNA1, PABPC1, DGKZ, SYNJ1, ILF3, GSN, RBM10, TUBA3C, CTPS1, VPS35, PRKACA, EIF4B, KCNAB1, RPS8, DKC1, NOLC1, RAB11FIP5, NONO, YBX3, ACTB, ARPC2, TUBB4B, PPP2R1A, RPS3A,
ARRB1, RPL18, CDK7, RPL14, TUBA1C, RPL31, ACTR3B, RPN2, TUBA4A, CDK13, PABPC4, WDR77, ACTR3, ANXA2, HNRNPH1, ARHGAP21, CAMK2D, NUCLEOLIN, HSPA1B, CPNE1, RPL7, EFTUD2, SDC3, TUBB3, MYL6,
UBC, DGKE, ACTR2, CALM1, PRMT1, SUMO2, DCD, CHUK, RPL7A, LIMA1, RPS6, RPLP0, UBR5, XRCC5, ARRB2, LBR, TUBB4A, PPM1B, HNRNPK, H2AC21, YWHAE, CALU, AP3D1, DDX1, CLNS1A,
ALYREF, CDC42, HNRNPC, HDAC2, G3BP2, RPL28, CLIC1, H1-1, CCT6A, RPL12, MYH9, THRAP3, PKM, ACTBL2, HNRNPD, MYH10, PPP1R12A, TCOF1, CTTN, DDX3X, SDHA, DHX15, ARPC3, DBN1, WDR26,
RPL15, ARPC5, YWHAG, XRCC6, NPM1, GAPDH, HTT, HNRNPF, C1QBP, TUBA1A, RPS19, RPS3, RPS13, SPIN1, HSPA5, SPINDOC, NOP56, MOB1A, RAC1, HNRNPM, POTEKP, PPM1A, IGF2BP1, RPLP2, TRMT10A,
MAPK1, TAB1, SF3B3, HTATSF1, CLTA, CAPZA2, RPL3, YBX1, SCYL2, RANGAP1, ACTG2, HNRNPH2, RPS7, TMOD3, POLR1B, ARPC4, EEF2, CSNK1A1L, BCLAF1, ARHGEF6, PRMT5, ARPC1A, FASN, SF3B2, NKTR,
HNRNPA0, RPL22, PFKFB3, GADD45G, PACSIN1, RPL21, SNRPD1, EIF2AK4, MAP1B, SH3GL1, VIM, HSP90AB1, H2BC17, HSPA1L, HNRNPA1, NOP10, CDK3, RPLP1, ACTA2, PABPC3, HNRNPR, UBA52, RPL6, NAP1L1, YWHAB,
UBB
